Organism: Saccharomyces cerevisiae S288C
Source: Saccharomyces Genome Database phenotype annotations

Genes whose perturbation gives this phenotype (1):
- GPC1 (glycerophosphocholine acyltransferase): null, classical genetics, decrease in monounsaturated phosphatidylcholine species PMID:30514764

Phenotype: chemical compound accumulation: decreased (phosphatidylcholine 34:1)
Parent terms: is a chemical compound accumulation: decreased
